# RAMIFENAZONE

Organism: Homo sapiens
Source: Probes & Drugs

Targets (5):
- TGR: biochemical pActivity 4.35
- CYP2D6 (cytochrome P450 family 2 subfamily D member 6 (gene/pseudogene)): biochemical pActivity 4.9
- CYP1A2 (cytochrome P450 family 1 subfamily A member 2): biochemical pActivity 7.4
- KDM4E (lysine demethylase 4E): biochemical pActivity 4.65
- FFP: biochemical pActivity 4.1
